Fetal Development-L2-Heart-Lymphoid Cells
Homo sapiens, Enrichr library Azimuth 2023

Set type: marker genes of a cell type
Resource: https://azimuth.hubmapconsortium.org/

Genes (9):
COL3A1, LTB, LCP1, HBA2, HBG1, PTPRC, COL1A2, CD247, TTN
